GO term: trans-L-3-hydroxyproline dehydratase activity
Species: Aspergillus nidulans FGSC A4
Database: Gene Ontology annotations
Description: Catalysis of the reaction: trans-L-3-hydroxyproline = 1-pyrroline-2-carboxylate + H2O + H+.
Identifier: GO:0050346
Parent terms: is a hydro-lyase activity
Aspect: molecular function
Evidence codes: IEA electronic annotation

Genes annotated directly (1):
- ANIA_02121 (putative proline racemase): enables, IEA
